Organism: Mus musculus
Source: miEAA, GO Annotations indirect mature

microRNAs (11):
mmu-miR-132-3p, mmu-miR-17-5p, mmu-miR-19b-3p, mmu-miR-203-3p, mmu-miR-204-5p, mmu-miR-212-3p, mmu-miR-21a-5p, mmu-miR-297a-5p, mmu-miR-301b-3p, mmu-miR-320-3p, mmu-miR-340-5p

microRNA set: negative regulation of cation channel activity (GO:2001258)
